# uridylyltransferase activity

Organism: Caenorhabditis elegans
Source: Gene Ontology annotations
Aspect: molecular function
Evidence codes: IEA electronic annotation

Catalysis of the transfer of an uridylyl group to an acceptor.

Genes annotated directly (3):
- D1005.2 (UTP--glucose-1-phosphate uridylyltransferase): enables, IEA
- rml-1 (UTP--glucose-1-phosphate uridylyltransferase): enables, IEA
- C36A4.4 (putative UDP-N-acetylglucosamine pyrophosphorylase): enables, IEA

Further genes annotated to more specific terms (7):
pup-2, F43E2.1, cid-1, F43H9.3, rde-3, usip-1, ZK1058.3

Identifier: GO:0070569
Synonyms: uridyl transferase activity; uridyltransferase activity
Parent terms: is a nucleotidyltransferase activity
Child terms with annotated genes: UDP-glucose:hexose-1-phosphate uridylyltransferase activity (1); RNA uridylyltransferase activity (6); UTP-monosaccharide-1-phosphate uridylyltransferase activity (2)
